# dITP catabolic process

Organism: Saccharomyces cerevisiae S288C
Source: Gene Ontology annotations
Aspect: biological process
Evidence codes: IDA direct assay

The chemical reactions and pathways resulting in the breakdown of dITP, a deoxyinosine phosphate compound having a triphosphate group at the 5'-position.

Genes annotated directly (1):
- DUT1 (bifunctional dITP/dUTP diphosphatase): involved in, IDA PMID:21548881

Identifier: GO:0035863
Synonyms: 2'-Deoxyinosine 5'-triphosphate catabolic process; 2'-Deoxyinosine-5'-triphosphate catabolic process; deoxyinosine 5'-triphosphate catabolic process; deoxyinosine triphosphate (2'-deoxyinosine 5'-triphosphate) catabolic process; dITP breakdown; dITP catabolism
Parent terms: is a purine deoxyribonucleotide catabolic process; is a deoxyribonucleoside triphosphate catabolic process; is a purine deoxyribonucleoside triphosphate catabolic process
